# delta24-sterol reductase activity (GO:0050614)

Organism: Mus musculus
Source: miEAA, GO Annotations indirect mature

microRNAs (5):
- mmu-miR-149-5p
- mmu-miR-17-5p
- mmu-miR-362-5p
- mmu-miR-758-3p
- mmu-miR-9-5p
